Organism: Caenorhabditis elegans
Source: Gene Ontology annotations
Aspect: cellular component
Evidence codes: IBA biological aspect of ancestor; IDA direct assay; IEA electronic annotation; IMP mutant phenotype; ISS sequence or structural similarity

Genes annotated directly (6):
- bbln-1 (Bublin coiled-coil protein): colocalizes with, IMP PMID:33857431
- vab-19 (ANK_REP_REGION domain-containing protein): located in, IDA PMID:14534136
- mua-3 (Transmembrane cell adhesion receptor mua-3): located in, IDA PMID:11470828
- ifa-4: located in, IEA; ISS PMID:8013462
- ifa-1: located in, IDA PMID:14529618; IEA
- vab-10 (Calponin-homology (CH) domain-containing protein;GAR domain-containing protein;Microtubule-actin cross-linking factor 1;Nesprin-1;Spectrin beta chain): colocalizes with, IBA

Further genes annotated to more specific terms (1):
lmn-1

GO term: intermediate filament
A cytoskeletal structure that forms a distinct elongated structure, characteristically 10 nm in diameter, that occurs in the cytoplasm of eukaryotic cells. Intermediate filaments form a fibrous system, composed of chemically heterogeneous subunits and involved in mechanically integrating the various components of the cytoplasmic space. Intermediate filaments may be divided into five chemically distinct classes: Type I, acidic keratins; Type II, basic keratins; Type III, including desmin, vimentin and others; Type IV, neurofilaments and related filaments; and Type V, lamins.
Identifier: GO:0005882
Parent terms: is a polymeric cytoskeletal fiber; part of intermediate filament cytoskeleton
Child terms with annotated genes: lamin filament (1)
